Organism: Homo sapiens
Source: Harmonizome dataset GO Biological Process Annotations 2015
Set type: biological process

Genes (16):
- CCDC39 (coiled-coil domain 39 molecular ruler complex subunit)
- CCDC40 (coiled-coil domain 40 molecular ruler complex subunit)
- DNAAF1 (dynein axonemal assembly factor 1)
- DNAAF11 (dynein axonemal assembly factor 11)
- DNAAF19 (dynein axonemal assembly factor 19)
- DNAAF2 (dynein axonemal assembly factor 2)
- DNAAF3 (dynein axonemal assembly factor 3)
- DNAAF4 (dynein axonemal assembly factor 4)
- DNAAF5 (dynein axonemal assembly factor 5)
- DNAAF6 (dynein axonemal assembly factor 6)
- DRC1 (dynein regulatory complex subunit 1)
- ODAD1 (outer dynein arm docking complex subunit 1)
- ODAD2 (outer dynein arm docking complex subunit 2)
- SPAG1 (sperm associated antigen 1)
- TEKT2 (tektin 2)
- ZMYND10 (zinc finger MYND-type containing 10)

Set: axonemal dynein complex assembly
The aggregation, arrangement and bonding together of a set of components to form an axonemal dynein complex, a dynein complex found in eukaryotic cilia and flagella, in which the motor domain heads interact with adjacent microtubules to generate a sliding force which is converted to a bending motion. (Gene Ontology, GO_0070286)
Link: http://amigo.geneontology.org/amigo/term/GO:0070286
